Organism: Saccharomyces cerevisiae
Source: TFLink, small-scale evidence

Targets (4):
- PCK1 (phosphoenolpyruvate carboxykinase PCK1): chromatin immunoprecipitation assay,reverse transcription pcr [Yeastract]; PMID 17875938, 24170807, 22687600
- PDR5 (ATP-binding cassette multidrug transporter PDR5): northern blot [Yeastract]; PMID 24170807, 11943786
- PDR16 (phosphatidylinositol transporter): chromatin immunoprecipitation array,northern blot [Yeastract]; PMID 22687600, 24170807, 11943786
- SIP4 (Sip4p): chromatin immunoprecipitation assay,reverse transcription pcr [Yeastract]; PMID 17875938, 24170807, 22687600

Transcription factor: RDS2 (gluconeogenesis transcription factor RDS2)
